microRNA: mmu-miR-192-3p
Species: Mus musculus
Database: DIANA-TarBase v9

Targets supported by HITS-CLIP (264):
Dipk2a, Rnf128, Scamp1, Rab43, Spty2d1, Elf2, Csrp1, Tlk1, Gatad2a, Ireb2, Auh, Cldn1, Gapdh, Arg1, Ttc38, Man2a1, Dcaf11, Prdx6, Ddx17, F2, Aass, Oplah, Chdh, Prodh2, Pnp,
Xtbd1, Tmem243, Atn1, Gars1, Pctp, Smim20, Mtch2, Copz1, Wdr3, Hpd, Pdk2, Prdx1, Ppp2r5a, Rab3gap1, Srrm2, Fbxw8, Arrdc3, Pdha1, Gpam, Flna, Atp2a2, Ago1, Fancb, Aqp1, Hectd1,
Sike1, Tns1, Lrp1, Myo1c, Septin11, Pcx, Ca5a, Slc30a7, Bahd1, Sf3b1, Snx17, Eps15, Tmem86b, Usp19, Ankrd52, Tmed7, Mdh2, Qki, Pofut4, Eprs1, Dnajb12, Pkd1, Mknk2, Pdcd4, Ralb,
Tango6, Herc4, Dusp6, Huwe1, Birc6, Atp13a3, Dhcr24, Zfp644, Grhpr, Eif2s2, Myo9b, Dcaf1, Cyp2c29, Gid4, Aox3, Lclat1, Pcf11, Ecpas, Cox6b1, Pgap2, Lamp1, Rmdn3, Serpina3k, Scp2, Ulk1,
Plekha6, Ddx3x, Herpud1, Cnot6l, Tln1, Arpc2, Fasn, Dhfr, Serinc1, Ccser2, Thoc3, Sephs1, Zfp706, Cse1l, Hsdl1, Acp5, Kansl1, Ehd4, Vps35, Amacr, Cdkal1, Gm20425, Copb1, Osbpl9, Prox1,
Vwa8, Zbtb10, Gcn1, Atp5f1b, Igf1, Lrpprc, Ythdf2, Spop, Slc41a2, Egfl7, Hacd3, Kpna1, Zmiz1, Dmgdh, Slc2a2, Cux1, Adam10, Sgk2, Tuba4a, Tob1, Sppl3, Traf4, Myo1e, Akap1, Tmem59,
Fga, Actr2, Mief2, Slc7a2, Fbxo3, Tcn2, Fgg, Polrmt, Cyrib, Skic3, Slc25a22, Otud4, Top2b, Abca5, Actb, Sanbr, Marchf5, Ercc3, Hip1r, Glt28d2, Zfp292, Keap1, Mrc1, Ppp1r37, Sds,
Fam120b, Ugdh, Fgd6, Arfgef1, Man1a, Crebrf, Slc35h1, Maged1, Akap9, Hook2, Prelid3b, Letm1, Xrcc1, Prpf8, Map3k5, Srcap, Tnpo1, Cluh, Etl4, Hmgcs1, Polr2b, Slc35b2, Mia2, Acsl4, Ndufv1,
Slc25a3, Eif4a2, Amdhd1, Cpq, Vcl, Adk, Dab2, Retreg2, Syne2, Dync1h1, Aldh2, Efr3a, G6pc1, Lrrk2, Degs1, Pfdn4, Ephb4, Tmed9, Virma, Trrap, Egfr, Vmp1, Tmem65, Cblc, Psmb8,
Afg3l1, Ehhadh, Cnot2, Atp5f1a, Chd1, Kmt2c, Bltp2, Trp53inp2, Ing4, Hcfc2, Nfs1, Med1, Abracl, Trim44, Slc16a7, Qars1, Khk, Mlh1, Copa, Asph, Zyg11a, Ankrd17, Rgp1, Gpd1, Ppp1r3b,
Mast2, Epb41l5, Hsp90ab1, Ubr4, Entpd5, Ralgapb, Gcdh, Macroh2a1, Peak1, Hpse, Flt4, Cps1, Aadat, Eno1
